GO term: guanine/thymine mispair binding
Species: Rattus norvegicus
Database: Gene Ontology annotations
Description: Binding to a double-stranded DNA region containing a G/T mispair.
Identifier: GO:0032137
Synonyms: G/T mispair binding; T/G mispair binding; thymine/guanine mispair binding
Parent terms: is a mismatched DNA binding
Aspect: molecular function
Evidence codes: IEA electronic annotation; ISO sequence orthology

Genes annotated directly (3):
- Mlh1 (mutL homolog 1): enables, ISO
- Msh2 (mutS homolog 2): contributes to, ISO | enables, ISO
- Msh6 (mutS homolog 6): contributes to, IEA; ISO | enables, ISO

Shown not to apply (1):
- Msh3 (mutS homolog 3): enables, ISO
